# autosomal recessive limb-girdle muscular dystrophy type 28

Organism: Xenopus laevis
Source: Alliance of Genome Resources disease annotations
Evidence codes: IEA electronic annotation

An autosomal recessive limb-girdle muscular dystrophy characterized by progressive muscle weakness affecting the proximal and axial muscles of the upper and lower limbs that has material basis in homozygous or compound heterozygous mutation in the HMGCR gene on chromosome 5q13.

Associated genes (2):
- hmgcr.L (3-hydroxy-3-methylglutaryl-CoA reductase L homeolog): implicated via orthology, IEA based on HMGCR (Hsa)
- hmgcr.S (3-hydroxy-3-methylglutaryl-CoA reductase S homeolog): implicated via orthology, IEA based on HMGCR (Hsa)

Identifier: DOID:0061130
Synonyms: autosomal recessive limb-girdle muscular dystrophy-28; LGMDR28; Limb-girdle, type 28R; MYOPATHY, LIMB-GIRDLE, ADULT-ONSET
Parent terms: is a autosomal recessive limb-girdle muscular dystrophy
